Compound: TENIDAP
Species: Homo sapiens
Database: DSigDB
Evidence: PubChem bioassay activity

Targets (1):
- HTT (huntingtin): Potency 11.2202 uM
